# Highly expressed in Endothelial cell brain microvascular

Organism: Homo sapiens
Source: miEAA, Cellular miRNAome Highly expressed mature

microRNAs (9):
hsa-miR-151a-3p hsa-miR-10b-5p hsa-miR-100-5p hsa-miR-21-5p hsa-let-7i-5p hsa-miR-30a-5p hsa-miR-10a-5p hsa-let-7f-5p hsa-miR-126-3p
